Gene list: MP_CEREBRAL_EDEMA
Species: Mus musculus
Database: MSigDB 2026.2.Mm, Mammalian Phenotype Ontology
Description: excess accumulation of water in the intra- and/or extracellular spaces of the brain
Exact source: MP:0011854

Members (9):
Aqp4, Crim1, Galt, Hepacam, Hmox1, Mlc1, Slc1a2, Srgap3, Wbp11
